microRNA set: MED14-AS1
Species: Homo sapiens
Database: miEAA, NPInter mature

microRNAs (1):
- hsa-miR-106a-3p
